negative regulation of wound healing
Homo sapiens, Harmonizome dataset GO Biological Process Annotations 2025

Any process that decreases the rate, frequency, or extent of the series of events that restore integrity to a damaged tissue, following an injury. (Gene Ontology, GO_0061045)

Link: http://amigo.geneontology.org/amigo/term/GO:0061045
Set type: biological process
Association: gene-biological process associations from curated gene annotations
Measurement: association by literature curation

Genes (30):
PHLDB2, EPPK1, ALOX5, ADTRP, TNF, THBD, TFPI, APOH, SLC12A2, AJAP1, CD109, CLASP1, PROC, APCS, VTN, PF4, MMRN1, CRK, FIGNL2, TTF2, FGF13, KNG1, APOE, PTEN, EDN1,
CASK, SERPINE1, SERPINE2, CLASP2, MYOZ1
